microRNA set: regulation of neuron differentiation
Species: Homo sapiens
Database: miEAA, miRPathDB GO Biological process mature

microRNAs (40):
- hsa-miR-1-3p
- hsa-miR-101-3p
- hsa-miR-1181
- hsa-miR-125a-5p
- hsa-miR-126-3p
- hsa-miR-128-1-5p
- hsa-miR-128-2-5p
- hsa-miR-135a-5p
- hsa-miR-138-5p
- hsa-miR-145-5p
- hsa-miR-153-3p
- hsa-miR-185-5p
- hsa-miR-200b-3p
- hsa-miR-200c-3p
- hsa-miR-205-5p
- hsa-miR-206
- hsa-miR-21-5p
- hsa-miR-223-3p
- hsa-miR-224-5p
- hsa-miR-29a-3p
- hsa-miR-29c-3p
- hsa-miR-320c
- hsa-miR-33b-5p
- hsa-miR-34a-5p
- hsa-miR-376c-3p
- hsa-miR-429
- hsa-miR-448
- hsa-miR-451a
- hsa-miR-4667-5p
- hsa-miR-4700-5p
- hsa-miR-487a-3p
- hsa-miR-497-5p
- hsa-miR-6132
- hsa-miR-663a
- hsa-miR-6825-5p
- hsa-miR-6836-5p
- hsa-miR-765
- hsa-miR-8089
- hsa-miR-9-5p
- hsa-miR-96-5p
